HOXD3 (homeobox D3)
Homo sapiens, ChEA3, Enrichr query co-occurrence library

Content: the 300 genes that most often appear with the factor in gene lists submitted for enrichment analysis

Co-occurring genes (297):
HOXD4 HOXD8 HOXD9 HOXD10 HOXA3 HOXA5 HOXB3 HOXD1 HOXA9 HOXA7 HOXB5 HOXA2 HOXC4 HOXC6 HOXB2 HOXB6 DLEC1 HOXB8 HOXB4 MEIS2 HOXD11 TBX2 MEIS1 EBF1 HOXA4
HOXA10 SLC6A2 PITX2 EBF3 HOXB7 SHOX2 HOXB9 EN1 HOXC8 NR2F2 OSER1 PAX3 ZIC1 HOXC9 NR2F1 HAND2 EBF2 TBX15 PDGFRA HOXC5 TFAP2A MRTFA EMX2 TINAGL1 MSX1
HOXA6 SOX9 GATA6 IGFBP5 AURKB PCDH7 MECOM GATA3 POU3F3 EN2 ZEB2 FOXC1 ZIC2 HOXC10 SLIT2 ESRRG CXCL12 KIF26B IRX3 LEF1 WNT5A GBX2 DLX1 CXCL10 NCAM1
LHX1 PAX6 TBX3 PRDM16 FOXF2 MAFB FLI1 OSR2 SLIT1 SOX2 HOXA1 TWIST1 SOX11 TFAP2B HOOK2 FGFR1 MSX2 THBS1 FOXC2 PAX9 BHLHE40 PAX2 PLPPR3 ADAM12 WT1
ALX4 PROX1 HOXD13 COL1A1 PTP4A3 TCF21 LPAR1 ONECUT2 PRRX1 NCOA3 HOXA11 CYP1B1 HLX LOXL2 CACNA1A IRX2 ZIC4 ALDH1A2 GATA4 BMP4 NEUROG2 PRDM1 SALL1 EDNRB RUNX1
HIC1 EVX1 TGFBI ZBTB16 FZD9 SIX1 CCN1 KLF4 SOX1 NRN1 CCN2 COL4A2 PAX7 DLX5 GFRA1 PXDN PCDHB16 MEF2C DDR2 SATB2 FOXA2 IGF2 IRX5 SIM1 GATA2
CELSR1 FN1 NFIA NFIB SFRP1 NTRK2 NEFM RUNX2 SOX17 HEY2 IGFBP3 ISL1 TBX18 PITX1 POU4F1 NR5A2 NFIX RORA ACTA2 POU3F2 HOXA13 SIM2 SIX2 EGR3 FOXG1
LHX9 LHX2 GAD1 TAL1 TIMP3 FOXF1 ASIC2 LPL NTN1 TCF7L2 ZFHX3 DACH1 CXCR4 LMX1B TBX5 FOXB1 PHOX2B ETS1 PKNOX2 C1QTNF1 ID4 NGFR NPPC SNAI1 NAV2
DLK1 FOXD1 GDNF LGALSL DLX2 TENM4 COLEC11 ZFHX4 RUNX1T1 FGFR2 TBX1 LHFPL3 CADPS2 SP8 PCDH8 EVX2 CDH11 IRX1 COL2A1 EPHA3 SYNPO LRIG1 COL3A1 NR4A2 PDZRN3
HMGA2 TWIST2 GLI2 TSHZ3 CRABP1 MEOX2 CCND2 RARB FBN2 INSM1 EGR1 NR5A1 GRIK3 PRDM8 COL4A1 GDF15 HHAT ATF3 CASZ1 CYP26B1 HS3ST3B1 EFNA2 RELN ANK1 ALDH1A3
VAX2 STC2 FOXA1 BMP7 SFRP2 ARID4A SERPINB8 CLDN11 FOXP2 ETV1 HOXC13 SMOC2 FOXD3 SOX6 THBS2 FRZB POSTN LHX8 PAX5 CRMP1 EYA4 HOXB13 PAX8 MLF2 ALX1
ZFPM2 COL14A1 ROBO2 SMIM29 UNC5B ZIC5 NPRL3 HOXD12 CRABP2 DPP6 CXXC1 NTM ADAMTS15 COL18A1 EGFR CDH2 PCDHGA5 AKAP12 EFEMP1 OTX2 CPA4 ID3
